Organism: Macaca mulatta
Source: Gene Ontology annotations
Aspect: biological process
Evidence codes: IEA electronic annotation

Genes annotated directly (1):
- NHERF1 (NHERF family PDZ scaffold protein 1): involved in, IEA

GO term: renal phosphate ion absorption
A renal system process in which phosphate ions are taken up from the collecting ducts and proximal and distal loops of the nephron. In non-mammalian species, absorption may occur in related structures.
Identifier: GO:0097291
Synonyms: renal phosphate absorption
Parent terms: is a renal absorption
